Armillaria mellea: curated Gene Ontology annotations
Source: UniProt-GOA
Evidence codes: IDA direct assay; ISS sequence or structural similarity

secondary metabolite biosynthetic process (biological process, GO:0044550)
- armH1 (Flavin-dependent halogenase armH1): acts upstream of or within, IDA PMID:26655762
- armH3 (Flavin-dependent halogenase armH3): acts upstream of or within, IDA PMID:26655762
- armH4 (Flavin-dependent halogenase armH4): acts upstream of or within, IDA PMID:26655762
- armH2 (Flavin-dependent halogenase armH2): acts upstream of or within, IDA PMID:26655762
- armH5 (Flavin-dependent halogenase armH5): acts upstream of or within, IDA PMID:26655762

flavin-dependent halogenase activity (molecular function, GO:0140907)
- armH1: enables, IDA PMID:26655762
- armH3: enables, IDA PMID:26655762
- armH4: enables, IDA PMID:26655762
- armH2: enables, IDA PMID:26655762
- armH5: enables, IDA PMID:26655762

membrane (cellular component, GO:0016020)
- luz (Luciferase): located in, ISS
